atherosclerosis
Homo sapiens, Harmonizome dataset GWASdb SNP-Disease Associations

A thickening and loss of elasticity of the walls of ARTERIES that occurs with formation of ATHEROSCLEROTIC PLAQUES within the ARTERIAL INTIMA. (Experimental Factor Ontology, EFO_0003914)

Link: http://jjwanglab.org/gwasdb/gwasdb2/gwasdb2/go_trait/DOID:1936
Set type: disease
Association: gene-disease associations by manual GWAS curation
Measurement: genetic association by data aggregation from genome-wide association and other genetic association studies

Genes (500):
LPA, LDLR, CELSR2, APOB, APOC1, GTF2H1, MTHFR, CASR, HMGCR, ABCG8, SUGP1, LDAH, HPS5, PCSK9, APOE, HPR, FADS1, DOCK7, CPS1, CBS, LOC157273, NAT8, ZFPM2, PRKN, LDHA,
TOMM40, SLC22A1, HNF1A, ST3GAL4, CETP, NOX4, TOP1, PLG, CSTA, SAA1, USP24, HLA-DRA, ITGA4, LDHC, IRF8, NPC1L1, ABCG2, NYNRIN, GCKR, MACO1, IGF2R, DNAH11, HFE, GPAM, PLEC,
FADS2, MIX23, CSNK1G3, CYP24A1, APOH, SYTL3, SYNE1, BRCA2, ZPR1, FAM162A, MTARC1, FANCA, DGKD, CARS1, LEPR, MTR, ABCG5, TRDMT1, CUBN, PARP9, KPNA1, TIAM2, PRDX1, SLCO1B1, DNAJC13,
VLDLR, ARID1B, FRK, EFCAB13, ANXA9, BUD13, EHBP1, FGF21, CMTM6, SLC17A3, MTMR3, PACRG, GTPBP10, DOK7, CLMN, PINX1, PSKH1, WDR5B, RYR3, PPARA, GPN1, LPL, IFT172, CTNNA3, UGT1A10,
COL11A2, ZNF512, DPEP2, SLC17A4, SPATA31H1, NOX3, RGS17, TPD52, LOC339975, CR1L, AR, EPB41L2, ASB18, APOA5, AGPAT4, EZR, PTPRD, GTF3C2, TULP4, ABI2, CCL28, ZDHHC14, RNF150, PTGR1, DNAJC5B,
DOCK6, RBFOX1, S1PR2, ABCA1, WDR81, BNC2, VEPH1, GRM8, IGSF5, LINC02915, AP3B2, ICA1, CNTN6, SYT17, GFI1B, WDFY4, SOX5, MAST4, PRDM16, PAX5, CADPS, MYO5A, SLCO5A1, TTC7A, FADS3,
SCUBE1, CRPPA, IRAG2, MIR22HG, FAM222B, GTF2E2, NALF1, CD109, NRG1, RNF213, DNM2, TSHZ2, RBMS3, PCSK2, C11orf40, SHLD1, HIGD1C, SLC44A3, ANKRD6, PRTFDC1, CNTN1, ADGRB3, COMMD10, APOC1P1, SERPINF2,
TCF7L2, DNAH5, RGS14, PYGB, DAP, SHB, RNF157, SLC28A3, NECTIN2, KIF13B, COBLL1, CNTNAP5, AAK1, ADGRL2, FNDC4, TUBA3C, PRPF6, TMEM258, PRIM2, CDC42BPA, ISM1, NUP98, SORCS1, MYRF, KLF12,
EYS, GLIS1, PRKCE, RELN, SPMIP4, SLC4A1AP, OPCML, ZNF213, CCDC178, USP47, SYT6, ARL15, SLCO3A1, IQCK, LIPC, HOTTIP, ABCB5, EIF3L, NAB1, TGIF1, ANTXR1, ATXN1, MLXIPL, GRM3, BABAM2,
PPM1G, EIF2B4, CSGALNACT2, SNX17, ZNF513, TRIM6, NRBP1, KIF16B, DCPS, PLXNA4, MARCHF1, ZNF257, LINC00305, FBXL7, GRIA4, MTAP, GPRC5B, EPHA6, CR1, ENOX1, RPA3, IGF1, TTC27, FDFT1, PHLDB2,
COL13A1, KIAA0319, HDAC4, RALA, LRRIQ3, GLIS3, FTCD, USP13, ZBBX, MCF2L2, UTP20, OFCC1, PLXND1, RASSF6, PRP4K, LAMB1, ZBTB16, KAT2B, PAMR1, SH3BP4, SLC26A9, ELOVL5, RPH3AL, FKBP7, PAIP2B,
SIK3, MICA, INTS3, L3MBTL4, GCSAML, SETD5, GUCY2D, IL4I1, GPR180, LRRC49, TEKT5, FEN1, NUTF2, ANKS1B, SMOC2, SLC9A9, KCNQ5, RIMS1, ASTN2, IRF6, RASGEF1A, LINC00320, FHIT, ST3GAL3, GALNT2,
MTMR2, LUZP2, NELL1, ATP8B1, NRDE2, KDM4B, KHDC1L, SLC38A4, NYAP2, ST6GALNAC3, CACNA2D3, C19orf38, KCNH5, MACROD2, CLNK, PRKCA, SHPK, PROC, CD44, ST8SIA1, CDH4, ROBO2, RNF152, CELF4, NUP62,
FER1L6, TEAD3, FAM187B, ITGA11, SLC13A5, LRRN2, TMEM14A, BCKDHB, ZNF415, TNFRSF11A, ADRA1A, PKHD1, XPO4, DGKI, CPEB3, KCNQ1, AMPD3, MATN2, XRCC1, DICER1-AS1, GAB1, PROS1, UNC13C, SGCZ, EGFLAM,
SOSTDC1, TUBGCP3, FAM163A, HS6ST3, TPTE2P6, UTP25, CACNA1I, LRRC3B, PNPT1, ADGRG5, KPNA5, PLEKHA7, ZNF676, VTI1A, CLDN16, ITPR2, PIGN, THAP10, TBL2, NPR1, ATF5, KCNMA1, NRXN2, MSH5, TBXAS1,
PLB1, PRICKLE2, FAM13A, ADAM12, ABCC9, TULP1, NPAS3, DSCAM, FOXP1, BAZ1B, STAU2, SP140, ITGB1, IL20RA, MAGI2, CNTN5, HPGDS, TP63, STAB2, LARGE1, DAPK1, COL5A3, CCT5, ZNF217, LVRN,
DGKH, RPH3A, USP6NL, LDAF1, MOXD1, RORA, CDKAL1, MPRIP, GPC6, KDSR, CSMD1, FLT1, LIMCH1, GRAP2, CERS6, DDX55, NCK2, ERCC3, SMARCAD1, TRPM1, TM4SF4, EPHX1, PKN2, SMARCA4, SLC16A10,
PAK5, CERT1, ALDH1B1, COL1A2, ST8SIA4, QRFPR, ABCA5, LOC729950, RBFOX2, KIAA0825, TAP1, NTM, ARHGAP10, PPARG, GRIN2A, TMC1, COL23A1, SYBU, COG5, ADAMTSL1, DIRC3, FOXN3, DCUN1D2, PTPRB, GBP2,
LYRM4, DPYSL2, SLC22A23, PDZD2, GADL1, KLHDC7A, DYNLT5, TLE2, KCNG3, KCNH8, LRP1B, AFAP1L1, CDKN2B-AS1, LARP6, GRM1, PCSK5, KLK11, GFRA2, USH2A, CARM1, DOCK1, ALK, GLT1D1, KCNJ11, MIOS,
KDM1B, MTHFS, SMYD3, SGCD, SPTBN1, PLXDC2, MAST2, ABTB2, PTPN9, NPY, CAVIN3, BBC3, P3H2, ARHGEF3, BMPR2, STK32B, ALDH9A1, ENG, BCAP29, FGFR2, PPARGC1A, SBF2, CSMD3, TBX5, CAMK1D
